# HCC-202

Organism: Homo sapiens
Source: Enrichr library Tissue Protein Expression from ProteomicsDB
Set type: proteins with high abundance in a cell line or tissue by mass spectrometry
Resource: https://www.proteomicsdb.org/

Genes (301):
AADAC AAT1 ABCA12 ABCD2 ABCG1 ABCG5 ABHD1 ACTR3B ADAMTS9 AGBL4 AGXT2 AJM1 AKNAD1 AKTIP AMY2A ANGPT4 ANKIB1 ANKRD33 ANO8 ANXA2P2 ARB2BP ARF3 ARHGDIG ARL14 ASAP3
ASB16 ASIC5 ASTE1 ATP1B4 ATP7B B3GNT5 B4GALT3 BARX1 BLTP3A BLZF1 BOD1L2 BRD10 BRI3 BRPF3 C16orf89 C6orf47 CALHM5 CAPN13 CARD10 CARD14 CASR CATR1 CC2D2A CCDC162P CCDC171
CCDC30 CCDC78 CCND3 CCR5 CDC50B CDK19 CEL CEP112 CEP19 CIB2 CILK1 CNGB1 CRYAA CYB5R5 DAZL DCAF10 DGKI DNAAF19 DNAH1 DNAJC22 DNAJC30 DOT1L DRC11L DRC4 DTX3
DZIP1 ECM2 EEPD1 EGFL6 FADS6 FAM117A FAM163A FAM168B FAM174A FAM182A FAM204A FAM27D1 FBXL4 FBXO4 FLRT2 GALR3 GBA2 GCG GFOD1 GHRH GJB2 GLCCI1 GLS2 GNA12 GPRC5C
GRHL1 GRHL2 GRID2 GYPA HAL HAO1 HCFC2 HGSNAT HINFP HRES1 HS3ST5 HSD3B7 HSFX1 ICOSLG IL12RB1 IQSEC2 KAZN KBTBD2 KCNN3 KEL KIAA1191 KIF26A KIR3DX1 KLF4 KLHL22
KMO KRT222 KRT71 KRTAP19-7 KRTAP2-4 KRTAP4-1 KRTAP7-1 LENG9 LIN28A LINC00301 LINC00313 LRRC26 LRRC4B LYSMD1 LZTR1 MAB21L4 MACC1 MAGI3 MAPK10 MBLAC1 MCUB METRN MGAT4A MIIP MKRN4P
MLXIP MS4A7 MTUS1 MX2 MXD1 NFIL3 NLGN2 NLRP9 NOBOX NOD2 NOX1 NPNT NR2C1 NUDT7 NXF2 ODF2 OGFOD2 OR2A12 OR2A5 OR4C6 OR6T1 OSR2 OTOG OTUB2 PABPC3
PAH PCDHA11 PCDHB2 PCDHGB2 PDE3B PDE8A PDIA2 PEX11G PGS1 PHACTR3 PHF1 PHF12 PIBF1 PIGX PIGZ PIK3C2B PLEKHG7 PLXNC1 PNMA8B PNMT POMGNT1 POU2F3 PPM1D PRDM10 PREX2
PROX2 PRR9 PSAPL1 PSD PTF1A PWWP3B QRFPR RAB3IP RBMXL2 RDH16 RERG RHBDF1 RNF112 RNF125 RNF167 RPGRIP1L RUSC1 SEC31B SETBP1 SH2D1B SH3BP5 SH3YL1 SIGLEC8 SLC17A9 SLC25A27
SLC25A36 SLC28A3 SLC9D1 SMAD7 SPECC1L SRCIN1 ST7 SYDE2 SYT3 SYT8 TAS1R2 TAS2R60 TCTN1 TECPR1 TET2 TFAP2B TFAP2D TFR2 TIFA TLE1 TMEM270 TNFRSF10D TNRC6B TOB1 TOMM40L
TPRN TRAF4 TRAPPC14 TRIM41 TRPC6 TRPM3 TSSK4 TTC34 TTLL6 TTYH1 TUBA4B TYR U2AF1L4 UBE2NL UBE3D UBXN2A UCN3 UCP3 UGT1A6 UNC80 USH1C VN1R3 VPREB1 VPS72 VTCN1
WDTC1 WHR1 WNT8B XIRP2 XPR1 ZAR1L ZDHHC23 ZMIZ2 ZNF140 ZNF208 ZNF222 ZNF234 ZNF316 ZNF317 ZNF430 ZNF444 ZNF518A ZNF541 ZNF550 ZNF552 ZNF629 ZNF639 ZNF71 ZNF8 ZNF818P
ZNF862
